# RNA transport

Organism: Caenorhabditis elegans
Source: WormEnrichr library KEGG 2019
Set type: genes taking part in a curated pathway

Genes (112):
acin-1, aly-1, aly-2, aly-3, C02B10.4, C05C10.2, C16C10.4, C24H11.5, C37C3.2, casc-3, D1007.4, eef-1A.1, eef-1A.2, egl-45, eif-1, eif-1.A, eif-2alpha, eif-2Bbeta, eif-2beta, eif-2gamma, eif-3.B, eif-3.C, eif-3.D, eif-3.E, eif-3.F,
eif-3.G, eif-3.H, eif-3.I, eif-3.J, eif-4A3, elac-2, F10E9.5, F23F1.5, F33D11.10, F57B9.3, gex-2, H35B03.2, hel-1, hpo-31, hzl-1, icln-1, ife-1, ife-2, ife-3, ife-4, ife-5, iffb-1, ifg-1, imb-1, inf-1,
mag-1, mel-46, ncbp-1, ncbp-2, npp-1, npp-10, npp-11, npp-12, npp-13, npp-14, npp-15, npp-16, npp-18, npp-19, npp-2, npp-20, npp-21, npp-22, npp-23, npp-3, npp-5, npp-6, npp-8, npp-9, nxf-1,
nxf-2, nxt-1, pab-1, pab-2, pnn-1, popl-1, popl-4, popl-5, popl-7, pqn-27, prmt-5, rae-1, ran-1, ran-2, rnp-4, rnp-5, rsr-1, smg-2, smg-3, smg-4, smi-1, smn-1, smo-1, T20G5.9, T25G3.3,
tgs-1, thoc-1, thoc-2, thoc-3, thoc-5, thoc-7, ubc-9, uev-2, xpo-1, xpo-3, Y71H2B.2, ZK632.14
